# decreased cornea epithelium thickness

Organism: Mus musculus
Source: Mouse Genome Informatics, Mammalian Phenotype annotations of single-gene genotypes

decrease in the width or number of cell layers of the smooth stratified squamous epithelium that covers the outer surface of the cornea

Genes whose perturbation gives this phenotype (9):
- Pax6 (paired box 6): Pax6<Sey-Neu>/Pax6<+> PMID:12692153; Pax6<Sey-Dey>/Pax6<+> PMID:12692153
- Krt12 (keratin 12): Krt12<tm1Wwk>/Krt12<tm1Wwk> PMID:8977471
- Foxe3 (forkhead box E3): Foxe3<tm1Mjam>/Foxe3<tm1Mjam> PMID:16199865
- Krt14 (keratin 14): Krt14<tm1Efu>/Krt14<tm1Efu> PMID:7539810
- Bnc1 (basonuclin zinc finger protein 1): Bnc1<tm1.1Tsen>/Bnc1<tm1.1Tsen> PMID:17971852
- Pxdn (peroxidasin): Pxdn<mhdakta048>/Pxdn<mhdakta048> PMID:24895407
- Arsb (arylsulfatase B): Arsb<tm1Cptr>/Arsb<tm1Cptr> PMID:12904606
- Msx2 (msh homeobox 2): Msx2<tm1Rilm>/Msx2<tm1Rilm> PMID:22503753
- Lgr4 (leucine-rich repeat-containing G protein-coupled receptor 4): Lgr4<Gt(LST020)Byg>/Lgr4<Gt(LST020)Byg> PMID:18424556

Identifier: MP:0020855
Synonyms: decreased corneal epithelium thickness; reduced corneal epithelium thickness
Parent terms: is a abnormal cornea epithelium thickness
